# GO0030512 negative regulation of transforming growth factor beta receptor signaling pathway

Organism: Homo sapiens
Source: miEAA, miRWalk GO mature

microRNAs (132):
- hsa-miR-192-5p
- hsa-miR-380-5p
- hsa-miR-215-5p
- hsa-miR-92a-3p
- hsa-miR-32-5p
- hsa-miR-148b-3p
- hsa-miR-17-5p
- hsa-miR-185-5p
- hsa-miR-130b-3p
- hsa-miR-30b-5p
- hsa-let-7d-5p
- hsa-miR-101-3p
- hsa-miR-222-3p
- hsa-miR-29a-3p
- hsa-miR-128-3p
- hsa-miR-454-3p
- hsa-miR-10a-5p
- hsa-miR-590-5p
- hsa-miR-633
- hsa-miR-324-5p
- hsa-miR-17-3p
- hsa-miR-21-5p
- hsa-miR-652-3p
- hsa-miR-132-3p
- hsa-miR-340-5p
- hsa-miR-149-5p
- hsa-miR-590-3p
- hsa-miR-1-3p
- hsa-miR-103a-3p
- hsa-miR-221-3p
- hsa-miR-484
- hsa-miR-15b-5p
- hsa-miR-93-3p
- hsa-miR-92a-1-5p
- hsa-miR-1180-3p
- hsa-miR-181c-5p
- hsa-miR-15a-5p
- hsa-miR-331-3p
- hsa-miR-217-5p
- hsa-miR-200a-3p
- hsa-miR-449a
- hsa-miR-30c-5p
- hsa-miR-199a-5p
- hsa-let-7e-5p
- hsa-miR-1285-3p
- hsa-miR-99a-5p
- hsa-miR-760
- hsa-miR-505-3p
- hsa-miR-138-5p
- hsa-miR-1236-3p
- hsa-let-7c
- hsa-miR-125b-5p
- hsa-miR-142-3p
- hsa-let-7c-5p
- hsa-miR-200b-3p
- hsa-miR-612
- hsa-miR-421
- hsa-miR-372-3p
- hsa-miR-20a-5p
- hsa-miR-150-5p
- hsa-let-7e
- hsa-miR-195-5p
- hsa-miR-216a-5p
- hsa-let-7f-5p
- hsa-miR-106b-5p
- hsa-miR-92b-3p
- hsa-miR-26b-5p
- hsa-miR-320a-3p
- hsa-miR-374b-5p
- hsa-miR-124-3p
- hsa-miR-346
- hsa-miR-1296-5p
- hsa-miR-18a-3p
- hsa-miR-23b-3p
- hsa-miR-125a-5p
- hsa-miR-449b-5p
- hsa-miR-181a-5p
- hsa-miR-302b-3p
- hsa-miR-186-5p
- hsa-miR-1287-5p
- hsa-miR-204-5p
- hsa-miR-378a-3p
- hsa-miR-148b-5p
- hsa-miR-93-5p
- hsa-miR-30d-5p
- hsa-miR-10b-5p
- hsa-miR-18a-5p
- hsa-miR-324-3p
- hsa-miR-504-5p
- hsa-miR-744-5p
- hsa-miR-296-3p
- hsa-miR-196a-5p
- hsa-miR-133b
- hsa-miR-423-5p
- hsa-miR-608
- hsa-miR-22-3p
- hsa-miR-615-3p
- hsa-miR-98-5p
- hsa-miR-485-5p
- hsa-miR-181b-5p
- hsa-miR-9-5p
- hsa-miR-96-5p
- hsa-miR-16-5p
- hsa-miR-24-3p
- hsa-miR-940
- hsa-miR-335-5p
- hsa-miR-100-5p
- hsa-let-7b-5p
- hsa-miR-30a-5p
- hsa-miR-769-3p
- hsa-miR-520h
- hsa-miR-377-3p
- hsa-miR-424-5p
- hsa-miR-155-5p
- hsa-miR-27a-3p
- hsa-miR-19b-3p
- hsa-miR-877-5p
- hsa-miR-140-5p
- hsa-miR-7-5p
- hsa-miR-214-3p
- hsa-miR-193b-3p
- hsa-let-7a-5p
- hsa-miR-133a-3p
- hsa-miR-26a-5p
- hsa-miR-25-3p
- hsa-miR-769-5p
- hsa-miR-320b
- hsa-miR-122-5p
- hsa-miR-34a-5p
- hsa-miR-20b-5p
- hsa-miR-605-5p
- hsa-miR-19a-3p
